Organism: Homo sapiens
Source: Harmonizome dataset Pathway Commons Protein-Protein Interactions
Set type: interacting protein
Association: protein-protein associations from low-throughput or high-throughput protein-protein interaction data
Measurement: association by data aggregation

Genes (194):
ABL1, ACTR1A, ALYREF, ANAPC10, ANXA2, AP3B1, ARCN1, ARL1, ARL8B, ASF1A, ASH2L, BACH1, BCAS2, BCL7C, BET1, C1orf35, CAD, CAMSAP3, CCDC59, CDC23, CDC42, CDK2, CELF2, CEP55, CFL1,
CHAF1A, CLASP1, CNOT12, COA5, COL1A1, COX5B, CPSF6, CREBBP, CSE1L, CTPS1, CUL2, DAZAP1, DES, DLX2, DLX5, DNAJA2, DNAJC9, DYNLL2, ESS2, FIP1L1, FIS1, FLYWCH1, GATAD2A, GCN1, GFAP,
GIPC1, GNL3L, GSTP1, GTSE1, H1-3, HEY1, HIKESHI, HMGB1, HMMR, HNRNPA1, HOXA9, HOXB9, HOXC8, HOXC9, HSP90AA1, IER3IP1, ING4, IPO5, KLF16, LDHB, LENG1, LHX2, LSM14A, LSM2, MAP7D2,
MARCKS, MARK2, MAZ, MED19, MED30, MED8, MKI67, MSANTD4, MSX2, MYH10, MYL12A, MYL6, MZT2B, NACA, NCOR1, NEFM, NMNAT1, NUP155, NUP50, PAX3, PAX9, PDCD6, PDCD7, PIAS1, PLS3,
POLR2A, POU2F1, PPIL1, PRC1, PRMT1, PRPF19, PRPF31, PTBP3, RAB10, RAB1A, RAB23, RAB8B, RABAC1, RAC3, RAE1, RAN, RBFOX2, RBM39, RCBTB1, RER1, RGS7, RNPC3, RPL11, RPL30, RPL35A,
RPL38, RPRD1A, RPS10, RPS11, RPS14, RPS19BP1, RPS27, RPS28, RPS4X, RPS7, SACK1D, SEC16A, SEC24B, SEPTIN9, SERPINE1, SF3B5, SKA3, SMARCA5, SMARCB1, SNAP29, SNRNP35, SNRPA, SNRPE, SNX3, SP1,
SRI, SRP19, SSBP1, SSRP1, SUMO1, SUMO2, TAF1, TAF15, TARDBP, TBP, TERF2, TF, TFCP2, THOC2, TIA1, TIMM44, TLE1, TLE2, TLE5, TMED10, TMPO, TNPO1, TNPO2, TNRC6C, TOPBP1,
TP53, TRIM33, TRIP11, TUBA1A, TUBA1C, TUBB, TXN, UBC, UPF1, UPF2, VAT1, WDR41, WDR48, XPO1, XPO5, YIPF1, YKT6, ZMAT5, ZNF768

Gene list: MSX1
msh homeobox 1. This gene encodes a member of the muscle segment homeobox gene family. The encoded protein functions as a transcriptional repressor during embryogenesis through interactions with components of the core transcription complex and other homeoproteins. It may also have roles in limb-pattern formation, craniofacial development, particularly odontogenesis, and tumor growth inhibition. Mutations in this gene, which was once known as homeobox 7, have been associated with nonsyndromic cleft lip with or without cleft palate 5, Witkop syndrome, Wolf-Hirschom syndrome, and autosomoal dominant hypodontia. [provided by RefSeq, Jul 2008] (NCBI Entrez Gene Database, 4487)
Link: http://www.ncbi.nlm.nih.gov/gene/4487
